Organism: Homo sapiens
Source: miEAA, miRWalk Organs mature

microRNAs (4):
hsa-miR-10b-5p, hsa-miR-126-3p, hsa-miR-151a-5p, hsa-miR-21-5p

microRNA set: Focal Adhesions
